Organism: Homo sapiens
Source: Harmonizome dataset HuBMAP ASCT+B Annotations
Set type: cell type
Association: gene-cell type associations from curated genetic association studies
Measurement: association by various assays and literature curation

Genes (7):
IL7R, ID2, KIT, AHR, KLRB1, RORC, CD96

Gene list: Spleen_CT1_Innate Lymphoid Cell
Link: http://purl.obolibrary.org/obo/CL_0001078
